Organism: Rattus norvegicus
Source: miEAA, miRWalk GO mature

microRNAs (4):
rno-miR-132-3p, rno-miR-146a-5p, rno-miR-23b-3p, rno-miR-29a-3p

microRNA set: GO0042177 negative regulation of protein catabolic process
